Organism: Saccharomyces cerevisiae S288C
Source: Alliance of Genome Resources disease annotations
Evidence codes: IEA electronic annotation

Associated genes (1):
- GCV2: implicated via orthology, IEA based on GLDC (Hsa)

Disease: glycine encephalopathy 1
A glycine encephalopathy that has material basis in homozygous or compound heterozygous mutation in the GLDC gene, a member of the mitochondrial glycine cleavage system that encodes the P protein, on chromosome 9p24.
Identifier: DOID:0070616
Synonyms: GCE1
Parent terms: is a glycine encephalopathy
